regulation of apoptotic process involved in outflow tract morphogenesis (GO:1902256)
Homo sapiens, miEAA, GO Annotations indirect mature

microRNAs (35):
hsa-miR-137-3p, hsa-miR-141-3p, hsa-miR-142-5p, hsa-miR-145-5p, hsa-miR-148a-3p, hsa-miR-153-5p, hsa-miR-193a-3p, hsa-miR-199a-5p, hsa-miR-200a-3p, hsa-miR-21-5p, hsa-miR-23a-5p, hsa-miR-23b-5p, hsa-miR-29b-3p, hsa-miR-335-5p, hsa-miR-3661, hsa-miR-3679-3p, hsa-miR-3690, hsa-miR-375-3p, hsa-miR-378a-3p, hsa-miR-378b, hsa-miR-378c, hsa-miR-378d, hsa-miR-378e, hsa-miR-378f, hsa-miR-378h,
hsa-miR-378i, hsa-miR-422a, hsa-miR-4446-5p, hsa-miR-5009-5p, hsa-miR-510-3p, hsa-miR-619-3p, hsa-miR-631, hsa-miR-6826-3p, hsa-miR-6832-3p, hsa-miR-8058
